microRNA set: PITX1
Species: Homo sapiens
Database: miEAA, NPInter mature

microRNAs (2):
hsa-miR-331-3p, hsa-miR-149-3p
